Disease: X-linked nephrogenic diabetes insipidus
Species: Rattus norvegicus
Database: Alliance of Genome Resources disease annotations
Description: A nephrogenic diabetes insipidus that is characterized by the inability of the renal collecting ducts to absorb water in response to antidiuretic hormone and that has material basis in a mutation in the gene encoding the vasopressin V2 receptor (AVPR2) on chromosome Xq28.
Identifier: DOID:0081060
Synonyms: NDI1; Nephrogenic Diabetes Insipidus 1; nephrogenic diabetes insipidus type 1; nephrogenic diabetes insipidus, type I; X-linked nephrogenic diabetes insipidus 1; XNDI
Parent terms: is a X-linked recessive disease; is a nephrogenic diabetes insipidus
Evidence codes: IEA electronic annotation

Associated genes (1):
- Avpr2 (arginine vasopressin receptor 2): implicated via orthology, IEA based on AVPR2 (Hsa), Avpr2 (Mmu)
